Organism: Mus musculus
Source: Rat Genome Database disease ontology annotations
Evidence codes: IMP mutant phenotype; ISO sequence orthology

Genes annotated directly (26):
- Tmco1 (transmembrane and coiled-coil domains 1): ISO from ClinVar PMID:25741868
- Pycr1 (pyrroline-5-carboxylate reductase 1): ISO from ClinVar PMID:19648921
- Dhcr7 (7-dehydrocholesterol reductase): ISO from ClinVar PMID:11241839
- Wbp11 (WW domain binding protein 11): ISO from ClinVar PMID:25741868
- Sall1 (spalt like transcription factor 1): IMP PMID:11688560
- Itga8 (integrin alpha 8): ISO from CTD; ISO from ClinVar PMID:25741868
- Bmp7 (bone morphogenetic protein 7): ISO from ClinVar PMID:27657687
- Ep300 (E1A binding protein p300): ISO from ClinVar PMID:25741868
- Frem1 (Fras1 related extracellular matrix protein 1): ISO from CTD PMID:23221805
- Fras1 (Fraser extracellular matrix complex subunit 1): ISO from ClinVar PMID:25741868
- mt-Atp6 (ATP synthase 6, mitochondrial): ISO from ClinVar PMID:16217706
- Upk3a (uroplakin 3A): ISO from ClinVar PMID:25741868
- Bltp1 (bridge-like lipid transfer protein family member 1): ISO from ClinVar PMID:25741868
- Greb1l (growth regulation by estrogen in breast cancer-like): ISO from ClinVar PMID:25741868
- Npnt (nephronectin): ISO from ClinVar PMID:25741868
- Ift25 (intraflagellar transport 25): ISO from ClinVar
- Gba1 (glucosylceramidase beta 1): ISO from ClinVar PMID:10079102
- Pan2 (PAN2 poly(A) specific ribonuclease subunit): ISO from ClinVar
- Mefv (Mediterranean fever): ISO from ClinVar PMID:10090880
- Ddx3x (DEAD box helicase 3, X-linked): ISO from ClinVar PMID:22722829
- Puf60 (poly-U binding splicing factor 60): ISO from ClinVar PMID:18059478
- Fli1 (Fli1 proto-oncogene, ETS transcription factor): ISO from ClinVar PMID:25741868
- Bicc1 (BicC family RNA binding protein 1): ISO from ClinVar PMID:25741868
- Ret (ret proto-oncogene): ISO from ClinVar PMID:10646792; ISO from CTD PMID:18252215
- Cftr (CF transmembrane conductance regulator): ISO from CTD PMID:11119745
- Sin3a (SIN3 transcription regulator family member A): ISO from ClinVar

Further genes annotated to more specific terms (3):
- Ctu2 (cytosolic thiouridylase subunit 2)
- Fgf20 (fibroblast growth factor 20)
- Gfra1 (glial cell line derived neurotrophic factor family receptor alpha 1)

Disease: renal agenesis
A renal disease that is characterized by the failure of one or both kidneys to develop.
Identifier: DOID:14766
Synonyms: bilateral renal agenesis; hereditary renal agenesis; Hereditary Renal Aplasia; hereditary urogenital adysplasia; HRA; RENAL ADYSPLASIA
Parent terms: is a kidney disease; is a Urogenital Abnormalities
Child terms with annotated genes: bilateral renal aplasia (1); Renal Hypodysplasia/Aplasia 1 (4); Renal Hypodysplasia/Aplasia 4 (1); Renal Hypodysplasia/Aplasia 2 (1); Renal Hypodysplasia/Aplasia 3 (1); Microcephaly, Facial Dysmorphism, Renal Agenesis, and Ambiguous Genitalia Syndrome (1)
